# PMC3564262-msb201274-s2.xls-Fig 1 Confirmed Micro-Array-Up

Organism: Homo sapiens
Source: Enrichr library Rummagene signatures
Set type: gene sets mined from supplementary tables of open-access papers
Resource: https://rummagene.com/

Labelled up (230):
ABCA4, ABCC5, ABHD3, ACP3, AFF1, AFF4, AGO4, AGR2, AHNAK, AKR1C1, AKR1C2, AKR1C3, AKR1C4, ALDH3A1, ALPG, ALPI, ALPP, AMIGO2, ANG, ANKRD1, ARHGAP17, ARHGAP29, ARHGEF12, ARHGEF2, ARL14,
ARRDC3, ASB7, ATG14, ATP8A1, ATXN1, AVIL, B4GALNT3, BACH1, BCL10, BCL6, BICDL1, BRWD1, BTG1, CBLB, CCNG2, CD177, CD55, CD59, CDC14A, CDC34, CDR2, CHN2, CITED2, CLTB, CLU,
CORO1A, CRIPT, CYP2S1, CYP39A1, CYP3A43, CYP3A5, CYP4F3, CYSTM1, DAAM1, DAPK1, DDI2, DOCK8, DPYSL2, DUSP5, DUSP6, EDN1, ERBB3, ERO1B, ETHE1, FBXO30, FBXO32, FBXO34, FGL2, FLACC1, FMNL2,
FOSL2, FOXP1, FXYD3, GADD45B, GCNT1, GDA, GDF15, GLCCI1, GM2A, GOLPH3, GOLPH3L, GPR137B, GRAMD1C, GSN, HBP1, HERPUD1, HNMT, HPGD, HSD17B11, ICA1, IER3, IFIT2, IGF1R, IL22RA1, IRS2,
ITGB8, ITLN1, ITLN2, ITM2B, JAK1, JMJD1C, KBTBD3, KIAA0040, KLF5, KLF6, KLK10, LFNG, LGR4, LGR5, LIPH, LITAF, LPXN, LURAP1L, LY6G6C, LY6G6D, MAGI1, MAML3, MAX, MBTPS1, MEAK7,
MED25, MEGF9, MICAL2, MOAP1, MTURN, MXD1, MXI1, MYADM, NEBL, NECAP2, NEDD4L, NEU1, NT5C2, NUDT4, NXPE2, OPTN, PARD6B, PCMTD1, PDZK1IP1, PFKFB4, PIK3CA, PLCG2, PMAIP1, PNRC1, PRR15,
PTTG1IP, RAB25, RAB30, RAB43, RAB9A, RALGPS2, REG4, RERE, RESF1, RETREG1, RHOBTB1, RICTOR, RIOK3, RNF122, RNF19A, RRAS, RTN3, SCARA3, SEC14L1, SELENOP, SESN3, SLC16A5, SLC1A1, SLC2A10, SLC43A2,
SLC7A8, SLPI, SMPDL3A, SNAP23, SNX9, SORL1, SPINK1, SPRY4, SPTLC2, ST3GAL4, STING1, SYNE2, TCF12, TCP11L2, TFPI, TGFA, TGFBR2, THBS1, TJP2, TM4SF1, TMCC3, TMEM59, TMOD1, TMPRSS4, TNFAIP8,
TNFRSF21, TNFSF10, TNFSF15, TNS4, TOB1, TOR1AIP2, TP53INP2, TRAK2, TSPAN1, TSPAN8, TST, TUBA1A, UBE2D1, UBE2H, UCP2, VAMP8, VSIR, WBP1L, WDR45, ZMAT2, ZNF117, ZNF490, ZNF595, ZNF708, ZNF716,
ZNF718, ZNF726, ZNF728, ZNF732, ZNF90

Study: PMC3564262
